GO term: leading edge of lamellipodium
Species: Canis lupus familiaris
Database: Gene Ontology annotations
Description: That part of the lamellipodium which represents the distal part of the structure.
Identifier: GO:0061851
Parent terms: is a cell leading edge; part of lamellipodium
Aspect: cellular component
Evidence codes: IEA electronic annotation; ISS sequence or structural similarity

Genes annotated directly (2):
- PDPN (podoplanin): located in, ISS
- PHPT1 (phosphohistidine phosphatase 1): located in, IEA
